# metal metabolism disorder

Organism: Mus musculus
Source: Alliance of Genome Resources disease annotations
Evidence codes: IEA electronic annotation

An inherited metabolic disorder that involves metabolic disturbances in the processing or distribution of dietary minerals.

Associated genes (5):
- Dtnbp1 (dystrobrevin binding protein 1): implicated via orthology, IEA based on Dysb (Dme)
- Bloc1s1 (biogenesis of lysosomal organelles complex-1, subunit 1): implicated via orthology, IEA based on Blos1 (Dme)
- Atp7b (ATPase, copper transporting, beta polypeptide): implicated via orthology, IEA based on ATP7 (Dme)
- Atp7a (ATPase, copper transporting, alpha polypeptide): implicated via orthology, IEA based on ATP7 (Dme), ATP7A (Hsa)
- Trpm6 (transient receptor potential cation channel, subfamily M, member 6): implicated via orthology, IEA based on TRPM6 (Hsa)

Further genes annotated to more specific terms (71):
Stx16, Egf, Kcne3, Hfe, Casr, Hmox1, Slc39a4, Gphn, Alad, Slc39a14, Rragd, Clcn5, Scn4a, Cldn19, Fth1, Dmp1, Cnnm2, Btrc, Cldn16, Osgep, Anxa5, Alas2, Pth, Mocs3, Smpd1,
B2m, Tnf, Hamp2, Gnasas1, Pstpip1, Fam111a, Pthlh, Fbxw11, Mocs1, Slc34a1, Hmgcr, Cp, Fgf2, Slc34a3, Scnn1b, Slc30a10, Alpl, Alppl2, Phex, Gnas, Bglap2, Slc40a1, Scnn1a, Tubb1, Scnn1g,
Bglap, Kcnj2, Cyp27b1, Gna11, Hjv, Cacna1s, Fgf23, Mocs2, Bglap3, Gy, Fxyd2, Alpi, Slc31a2, Hamp, Tfr2, Amelx, Lox, Fam20c, Bmp2, Trf, Akp3

Identifier: DOID:896
Synonyms: inborn metal metabolism disorder; Metal Metabolism, Inborn Error; Metal Metabolism, Inborn Errors
Parent terms: is a inherited metabolic disorder
Child terms with annotated genes: acrodermatitis enteropathica (1); atransferrinemia (1); primary hypomagnesemia (8); hypermanganesemia with dystonia (2); autosomal dominant hypocalcemia (8); molybdenum cofactor deficiency (4); occipital horn syndrome (2); familial periodic paralysis (8); hypophosphatasia (4); Menkes disease (5); hemochromatosis (13); pseudohypoparathyroidism (4); Wilson disease (8); Hyperzincemia and Hypercalprotectinemia (1); Familial Hypophosphatemia (9)
